Organism: Mus musculus
Source: Gene Ontology annotations
Aspect: molecular function
Evidence codes: IDA direct assay; IEA electronic annotation; ISO sequence orthology; ISS sequence or structural similarity

Genes annotated directly (2):
- Elac1: enables, ISS; IEA; ISO
- Ang: enables, IDA (part of negative regulation of apoptotic process; part of cellular response to osmotic stress) PMID:24752898; IDA (part of tRNA destabilization) PMID:33986151; ISO

Genes annotated directly: enables, ISO (6):
Ang2, Ang3, Ang4, Ang5, Ang6, Elac2

Further genes annotated to more specific terms (30):
Tsen2, Rpp14, Tsen34, Rpp38, Gm23984, Gm26174, Rpp21, Gm25863, Gm22902, Gm24943, Gm24885, Gm25043, Gm26464, Rpp25, Pop7, Gm23916, Gm25661, Gm25694, Rprl2, Pop1, Rpp30, Gm22811, Pop5, Prorp, Gm24687,
Rpp40, Rprl3, Rpph1, Pop4, Gm26351

GO term: tRNA-specific ribonuclease activity
Catalysis of the hydrolysis of phosphodiester bonds in tRNA molecules.
Identifier: GO:0004549
Synonyms: tRNA-specific RNase activity
Parent terms: is a RNA nuclease activity; is a catalytic activity, acting on a tRNA
Child terms with annotated genes: tRNA-intron lyase activity (2); ribonuclease P activity (28); 3'-tRNA processing endoribonuclease activity (2)
